kinase activity
Dictyostelium discoideum, Gene Ontology annotations

Catalysis of the transfer of a phosphate group, usually from ATP, to a substrate molecule.

Identifier: GO:0016301
Synonyms: phosphokinase activity
Parent terms: is a transferase activity, transferring phosphorus-containing groups
Child terms with annotated genes: lipid kinase activity (26); NAD+ kinase activity (2); acetylglutamate kinase activity (2); adenylylsulfate kinase activity (1); dephospho-CoA kinase activity (2); dolichol kinase activity (2); ethanolamine kinase activity (2); glycerol kinase activity (2); glycerone kinase activity (1); mevalonate kinase activity (1); pantothenate kinase activity (1); phosphoglycerate kinase activity (1); phosphomevalonate kinase activity (1); protein kinase activity (292); selenide, water dikinase activity (1); pyridoxal kinase activity (1); glycerate kinase activity (1); polyphosphate kinase activity (5); phytol kinase activity (1); carbohydrate kinase activity (11); amino acid kinase activity (1); nucleobase-containing compound kinase activity (25); glycerate 2-kinase activity (1); ADP-specific glucokinase activity (1); gluconokinase activity (1); glucosamine kinase activity (1); fucokinase activity (1); triokinase activity (1); inositol phosphate kinase activity (7)
Aspect: molecular function
Further genes annotated only to more specific terms: 333
Evidence codes: IBA biological aspect of ancestor; IEA electronic annotation; IMP mutant phenotype

Genes annotated directly (5):
- DDB_G0272380 (hypothetical protein): enables, IEA; IBA
- DDB_G0284099 (hypothetical protein): enables, IBA
- DDB_G0285145 (hypothetical protein): enables, IBA
- DDB_G0286469 (hypothetical protein): enables, IBA
- erkB (ERK subfamily protein kinase): enables, IMP PMID:9164876

Genes annotated directly: enables, IEA (54):
casK DDB_G0272638 DDB_G0292190 udkC DDB_G0280371 DDB_G0288029 dhak I6KA udkB pikF dnapkcs cdk9-1 DDB_G0280377 pikD PIPkinA DDB_G0286115 DDB_G0288795 pikH galK DDB_G0277537 DDB_G0278551 rbsk DDB_G0295843 dgkA sgkC
sgkD pkgC DDB_G0271760 tor smg1 rpkA pikC udkD sgkA cdk9-2 DDB_G0280813 DDB_G0291370 DDB_G0277449 udkA sgkB DDB_G0286479 pikA glk pikB DDB_G0292440 DDB_G0274067 DDB_G0281737 DDB_G0285525 pkaD pikG
pikE nek4 DDB_G0283863 DDB_G0284557
